# IL-5 Signaling Pathway(Mus musculus)

Organism: Mus musculus (genes given as human orthologs)
Source: Harmonizome dataset WikiPathways Pathways 2014
Set type: pathway

Genes (68):
- AKT1 (AKT serine/threonine kinase 1)
- ALOX5 (arachidonate 5-lipoxygenase)
- ALOX5AP (arachidonate 5-lipoxygenase activating protein)
- ATF2 (activating transcription factor 2)
- BAX (BCL2 associated X, apoptosis regulator)
- BTK (Bruton tyrosine kinase)
- CBL (Cbl proto-oncogene)
- CCND3 (cyclin D3)
- CDKN1B (cyclin dependent kinase inhibitor 1B)
- CRKL (CRK like proto-oncogene, adaptor protein)
- CSF2RB (colony stimulating factor 2 receptor subunit beta)
- CTNNB1 (catenin beta 1)
- DNM2 (dynamin 2)
- ELK1 (ETS transcription factor ELK1)
- FOXO3 (forkhead box O3)
- GRB2 (growth factor receptor bound protein 2)
- GSK3A (glycogen synthase kinase 3 alpha)
- GSK3B (glycogen synthase kinase 3 beta)
- HCK (HCK proto-oncogene, Src family tyrosine kinase)
- HCLS1 (hematopoietic cell-specific Lyn substrate 1)
- HRAS (HRas proto-oncogene, GTPase)
- ICAM1 (intercellular adhesion molecule 1)
- IL2RB (interleukin 2 receptor subunit beta)
- IL5 (interleukin 5)
- IL5RA (interleukin 5 receptor subunit alpha)
- ITGAM (integrin subunit alpha M)
- ITGB2 (integrin subunit beta 2)
- JAK1 (Janus kinase 1)
- JAK2 (Janus kinase 2)
- JUN (Jun proto-oncogene, AP-1 transcription factor subunit)
- KRAS (KRas proto-oncogene, GTPase)
- LYN (LYN proto-oncogene, Src family tyrosine kinase)
- MAP2K2 (mitogen-activated protein kinase kinase 2)
- MAPK1 (mitogen-activated protein kinase 1)
- MAPK14 (mitogen-activated protein kinase 14)
- MAPK3 (mitogen-activated protein kinase 3)
- MAPK9 (mitogen-activated protein kinase 9)
- NFKB1 (nuclear factor kappa B subunit 1)
- NFKBIA (NFKB inhibitor alpha)
- PIK3CG (phosphatidylinositol-4,5-bisphosphate 3-kinase catalytic subunit gamma)
- PIK3R1 (phosphoinositide-3-kinase regulatory subunit 1)
- PIK3R2 (phosphoinositide-3-kinase regulatory subunit 2)
- PIM1 (Pim-1 proto-oncogene, serine/threonine kinase)
- PLA2G4A (phospholipase A2 group IVA)
- PRKCB (protein kinase C beta)
- PRKCD (protein kinase C delta)
- PTK2B (protein tyrosine kinase 2 beta)
- PTPN11 (protein tyrosine phosphatase non-receptor type 11)
- PTPN6 (protein tyrosine phosphatase non-receptor type 6)
- RAC1 (Rac family small GTPase 1)
- RAF1 (Raf-1 proto-oncogene, serine/threonine kinase)
- RAP1GAP (RAP1 GTPase activating protein)
- RAPGEF1 (Rap guanine nucleotide exchange factor 1)
- RPS6KA1 (ribosomal protein S6 kinase A1)
- SDCBP (syndecan binding protein)
- SH2B2 (SH2B adaptor protein 2)
- SHC1 (SHC adaptor protein 1)
- SHC2 (SHC adaptor protein 2)
- SOCS1 (suppressor of cytokine signaling 1)
- SOX4 (SRY-box transcription factor 4)
- STAT1 (signal transducer and activator of transcription 1)
- STAT3 (signal transducer and activator of transcription 3)
- STAT5A (signal transducer and activator of transcription 5A)
- STAT5B (signal transducer and activator of transcription 5B)
- SYK (spleen associated tyrosine kinase)
- UNC119 (unc-119 lipid binding chaperone)
- VAV1 (vav guanine nucleotide exchange factor 1)
- YWHAZ (tyrosine 3-monooxygenase/tryptophan 5-monooxygenase activation protein zeta)

Link: http://www.wikipathways.org/instance/WP151_r69175
